Relations of Homo sapiens CDK8 in MSigDB transcription factor motif sets, through Pathway Commons

CDK8 has its expression controlled by GABPA; GABPB2; GTF3A; HLF; HNF4A; MAF; MAZ; NFIL3; SOX9; SPI1; TFCP2.